Disease: bacterial infectious disease
Species: Mus musculus
Database: Rat Genome Database disease ontology annotations
Description: A disease by infectious agent that results in infection, has material basis in Bacteria.
Identifier: DOID:104
Synonyms: bacterial infection; bacterial infections
Parent terms: is a Bacterial Infections and Mycoses
Child terms with annotated genes: bacterial sepsis (181); primary bacterial infectious disease (209); commensal bacterial infectious disease (76); opportunistic bacterial infectious disease (4); infective endocarditis (1); urinary tract infection (17); pelvic inflammatory disease (11); osteomyelitis (18); dental caries (6); bacterial vaginosis (1); bacterial gastritis (5); periodontitis (121); rheumatic myocarditis (4); Immunodeficiency 68 (1); Spirochaetales Infections (21); Central Nervous System Bacterial Infections (49); Gram-Positive Bacterial Infections (260); Bacterial Skin Diseases (25); Immunodeficiency 67 (4); Sexually Transmitted Diseases (235); Bacteremia (181); Bacterial Eye Infections (23); Bacterial Lung Diseases (165); Gram-Negative Bacterial Infections (214)
Further genes annotated only to more specific terms: 746
Evidence codes: IEP expression pattern; IMP mutant phenotype; ISO sequence orthology

Genes annotated directly (14):
- Nod2 (nucleotide-binding oligomerization domain containing 2): IMP PMID:21669398
- Casp9 (caspase 9): IEP PMID:16443785
- H2-Eb1 (histocompatibility 2, class II antigen E beta): onset, ISO PMID:16987934
- Il10 (interleukin 10): ISO PMID:22668804
- Cdhr3 (cadherin-related family member 3): ISO PMID:39389125
- Sdc4 (syndecan 4): ISO PMID:15001228
- Mbl2 (mannose-binding lectin (protein C) 2): susceptibility, ISO PMID:24453114
- Casp8 (caspase 8): IEP PMID:16443785
- Tbce (tubulin-specific chaperone E): ISO from CTD PMID:12389028
- H2-Ab1 (histocompatibility 2, class II antigen A, beta 1): onset, ISO PMID:16987934
- Casp3 (caspase 3): IEP PMID:16443785
- Crp (C-reactive protein, pentraxin-related): ISO PMID:23937512
- Il2 (interleukin 2): ISO PMID:21574159
- Dock8 (dedicator of cytokinesis 8): susceptibility, ISO PMID:25724123
